microRNA set: Igfbpl1
Species: Mus musculus
Database: miEAA, miRTarBase mature

microRNAs (4):
mmu-miR-669f-3p, mmu-miR-3089-5p, mmu-miR-804, mmu-miR-1195
